Set: Glycosyltransferase 2-like
Species: Caenorhabditis elegans
Database: WormEnrichr library InterPro Domains 2019
Set type: genes whose proteins contain a domain or belong to a family

Genes (10):
- bre-3 (Beta-1,4-mannosyltransferase bre-3)
- gly-10 (Putative polypeptide N-acetylgalactosaminyltransferase 10;polypeptide N-acetylgalactosaminyltransferase)
- gly-11 (Putative polypeptide N-acetylgalactosaminyltransferase 11)
- gly-3 (Polypeptide N-acetylgalactosaminyltransferase 3)
- gly-4 (Glycosyltransferase 2-like domain-containing protein;Polypeptide N-acetylgalactosaminyltransferase 4)
- gly-5 (Polypeptide N-acetylgalactosaminyltransferase 5)
- gly-6 (Ricin B lectin domain-containing protein;putative N-acetylgalactosaminyltransferase 6)
- gly-7 (Polypeptide N-acetylgalactosaminyltransferase;Protein-UDP acetylgalactosaminyltransferase 7;putative N-acetylgalactosaminyltransferase 7)
- gly-8 (putative N-acetylgalactosaminyltransferase 8)
- gly-9 (putative N-acetylgalactosaminyltransferase 9)
